neutral, basic amino acid:sodium:chloride symporter activity
Canis lupus familiaris, Gene Ontology annotations

Enables the transfer of a solute or solutes from one side of a membrane to the other according to the reaction: neutral/basic amino acid(out) + Na+(out) + Cl-(out) = neutral/basic amino acid(in) + Na+(in) + Cl-(in).

Identifier: GO:0015374
Parent terms: is a amino acid:sodium symporter activity
Aspect: molecular function
Evidence codes: IBA biological aspect of ancestor; IEA electronic annotation

Genes annotated directly (1):
- SLC6A14 (solute carrier family 6 member 14): enables, IBA; IEA
